Organism: Xenopus tropicalis
Source: Gene Ontology annotations
Aspect: biological process
Evidence codes: IBA biological aspect of ancestor; IEA electronic annotation; ISS sequence or structural similarity

Genes annotated directly (3):
- myrf (myelin regulatory factor): acts upstream of or within, IEA | involved in, IBA
- myrfl (myelin regulatory factor like): acts upstream of or within, IEA | involved in, IBA
- sprtn (SprT-like N-terminal domain): acts upstream of or within, ISS

Genes annotated directly: acts upstream of or within, IEA (5):
- dhh (desert hedgehog)
- ihh (indian hedgehog)
- pisd (phosphatidylserine decarboxylase)
- pisdl (phosphatidylserine decarboxylase like)
- shh (sonic hedgehog)

GO term: protein autoprocessing
Processing which a protein carries out itself. This involves actions such as the autolytic removal of residues to generate the mature form of the protein.
Identifier: GO:0016540
Parent terms: is a protein processing
